GO0045595 regulation of cell differentiation
Mus musculus, miEAA, miRWalk GO mature

microRNAs (24):
mmu-miR-425-5p, mmu-miR-541-5p, mmu-miR-296-5p, mmu-miR-145a-5p, mmu-mir-483, mmu-miR-16-5p, mmu-miR-17-5p, mmu-miR-483-5p, mmu-miR-219a-5p, mmu-miR-340-5p, mmu-miR-1a-3p, mmu-miR-136-5p, mmu-miR-181a-5p, mmu-miR-134-5p, mmu-miR-200a-3p, mmu-miR-470-5p, mmu-miR-124-3p, mmu-miR-30e-5p, mmu-miR-26a-5p, mmu-miR-15a-5p, mmu-miR-9-5p, mmu-miR-324-3p, mmu-miR-20a-5p, mmu-miR-106b-5p
